# S-(3-hydroxypropyl)cysteine N-acetate

Organism: Homo sapiens
Source: Enrichr library PhenGenI Association 2021
Set type: genes mapped to variants associated with a trait
Resource: https://www.ncbi.nlm.nih.gov/gap/phegeni

Genes (347):
ACAP2, ACTBL2, ADGRG2, AGBL1-AS1, AHCYP5, AIFM3, ANO5, ARHGAP28, ARL2BPP5, ASB5, ASNSP1, ASNSP3, ASRGL1, ATF7IP2, ATP13A3-DT, ATP5MC1P3, ATP5MGP4, ATP5PBP4, ATP5PBP6, ATP6V0D2, ATXN8OS, BCRP7, BDH1, BHLHE40, BIN2P2,
BLTP1, BNIP1, BNIP3P23, BPESC1, CACYBPP2, CADPS2, CALM2P1, CAMKMT, CARM1, CARMN, CASC17, CBLB, CBLN2, CBLN4, CCDC6, CDH9, CELF4, CGAS, CHD9, CHN2, CHP2, CHST3, CICP17, CLIC4P1, CLYBL,
CNTNAP2, COL22A1, COX6CP6, CPM, CPPED1, CPSF6, CSNK2A1, CST5, CSTP1, CXCL13, CXXC4, DAG1, DAGLA, DDI1, DDX39BP1, DGCR6, DHRS4L1, DLC1, DLGAP2, DNAJA1P4, DNMT3AP1, DYM, DYNC1I1, EDIL3, EEF1A1P17,
EEF1A1P21, EEF1A1P25, EEF1A1P39, ELAVL2, ELFN1-AS1, EMB, EMP2, EMSY, ERN2, ETAA1, ETS1, EXOC6, EXT1, EYA4, FAM216B, FCF1P3, FGF18, FLJ43879, FOXK2, FRK, FRMD6, FTLP9, GABRG2, GAMTP1, GAPDHP70,
GAS7, GLRX5, GLULP6, GNG7, GPAM, GRAMD1C, GRID1, GRM5, GRM7, GTSCR1, HCN1, HHEX, HLA-T, HMGB1P44, HMGN2P26, HNRNPA1P20, HNRNPA1P47, HNRNPA1P56, HS3ST2, HSD17B3, HSP90AB2P, HSPB1, IFTAP, IKZF4, IQCJ-SCHIP1,
IRX2, IRX4-DT, IZUMO3, JCAD, KCNE4, KCTD8, KCTD9P6, KIAA1217, KIRREL3-AS3, KRT18P18, KRTAP11-1, KRTAP19-8, KSR2, LILRB4, LINC00052, LINC00395, LINC00469, LINC00470, LINC00605, LINC00877, LINC00922, LINC00992, LINC01553, LINC01559, LINC02901,
LINGO2, LMCD1-AS1, LOC101928266, LOC101929432, LOC101929566, LOC158435, LOC284241, LOC400620, LPL, LRP1B, LRRC32, LUZP2, MAD1L1, MAGI2, MAPK4, MCHR2-AS1, MCTP1, MED12L, MEMO1P3, MESTP3, METTL4, MGAT4C, MIPEP, MIR1255B1, MIR143,
MIR1471, MIR1915HG, MIR3668, MIR4460, MIR4465, MIR4633, MIR4723, MIR4801, MIR548AE1, MIR924HG, MIX23P1, MRM3P1, MRPL46, MRPS21P6, MTCL1P1, MTND2P7, MUC4, MYO9B, NANOGNBP1, NAPG, NELL1, NFATC1, NOL4, NPAS2, NPAS3,
NPM1P28, NR2E3, NRG1, NTN1, NTRK2, NTRK3-AS1, OR52R1, OR5AN1, PAK5, PAPPA, PARVB, PCCA, PDE11A, PDHA1, PGAM1P1, PGBD3P4, PGBD4P6, PHB1P14, PIK3CB, PIK3R5, PINX1, PISRT1, PKM, PLA2G4E, PLCB1,
PLCB4, PLEKHA5, PLK2, PLXNA4, PMFBP1, POM121L12, PRKCI, PROK2, PTPRD, PURPL, PWWP2B, RBBP4P6, RBFOX1, RBFOX3, RBL2, RBMX2P4, RFC5, RNA5SP156, RNA5SP166, RNA5SP171, RNA5SP220, RNA5SP337, RNA5SP348, RNA5SP353, RNA5SP428,
RNA5SP484, RNF10P1, RNU105B, RPL12P4, RPL12P40, RPL21P101, RPL21P13, RPL21P61, RPL23AP68, RPL26P21, RPL30P9, RPL32P28, RPL35AP15, RPL35AP34, RPL36AP49, RPL5P20, RPL7AP27, RPL7AP33, RPL7AP56, RPLP0P11, RPS10P16, RPS17P8, RPS26P51, RPS27AP1, RPS27P18,
RPS2P38, RPS6P15, RUNX1, SCGB1D1, SCGB2A1, SCHIP1, SEBOX, SFRP1, SHISA9, SIX3-AS1, SMIM23, SNX18P27, SNX25, SORCS3-AS1, SPANXN4, SPCS3, SPOCK1, ST3GAL1, STK10, SUGCT, SUMO2P2, SV2C, SYNRG, TACR3, TBX5,
TCF15, TCL6, TECRL, TEX26-AS1, THSD7B, TK2, TMEM114, TMEM44-AS1, TMPRSS2, TNFSF11, TNIK, TOP1, TOPAZ1, TPH2, TRAF6, TREM1, TREML5P, TRHDE-AS1, TRIML1, TRK-TTT15-1, TRMT9B, TRPC3, TRPM3, TRPM6, TUSC1,
TWIST2, TXNDC11, U2AF2, UBAP2, UBQLN4P2, UQCRHP4, USP31, USP34, VN1R105P, VN1R73P, VN2R12P, VWF, WNT2, XXYLT1, YWHAG, YWHAZP5, ZFPM2, ZMAT4, ZNF460, ZNF737, ZNF887P, ZSWIM3
